Organism: Homo sapiens
Source: Probes & Drugs

Targets (7):
- CHRM1 (cholinergic receptor muscarinic 1): biochemical pActivity 7.5
- DRD2 (dopamine receptor D2): cellular pActivity 4.04
- GLA (galactosidase alpha): biochemical pActivity 5.3
- LMNA (lamin A/C): biochemical pActivity 8.3
- MAPK1 (mitogen-activated protein kinase 1): biochemical pActivity 4.4
- TAAR1 (trace amine associated receptor 1): cellular pActivity 6.06
- TSHR (thyroid stimulating hormone receptor): biochemical pActivity 6.9

Compound: PD046228
